Organism: Danio rerio
Source: Alliance of Genome Resources curated wild-type expression (part 1 of 3)
Aspect: zebrafish anatomy
Further genes annotated only to more specific terms: 806

Genes expressed here (812):
- aamp: (Segmentation:14-19 somites, RNA in situ); (Pharyngula:Prim-5, RNA in situ); 2 more
- abce1: (Segmentation:26+ somites, RNA in situ); (Segmentation:20-25 somites, RNA in situ); 1 more
- ackr3b: (Segmentation:14-19 somites, RNA in situ)
- aco2: (Segmentation:20-25 somites, RNA in situ); (Segmentation:26+ somites, RNA in situ); 1 more
- acox1: (Segmentation:14-19 somites, RNA in situ) PMID:17090698
- acvr1l: (Pharyngula:Prim-5, RNA in situ) PMID:9566954
- adarb1b (adenosine deaminase RNA specific B1b): (Pharyngula:Prim-5, RNA in situ)
- adka: (Pharyngula:Prim-5, RNA in situ); (Segmentation:20-25 somites, RNA in situ); 1 more
- adkb: (Segmentation:26+ somites, RNA in situ); (Segmentation:14-19 somites, RNA in situ); 2 more
- agrn: (Segmentation:26+ somites, RNA in situ) PMID:17110391; (Segmentation:5-9 somites, RNA in situ) PMID:17110391; 1 more
- ahctf1: (Pharyngula:Prim-5, RNA in situ) PMID:18974873
- ahcy: (Segmentation:14-19 somites, RNA in situ)
- aif1l: (Segmentation:14-19 somites, RNA in situ)
- aifm1: (Pharyngula:Prim-5, RNA in situ); (Segmentation:26+ somites, RNA in situ); 1 more
- aimp2 (aminoacyl tRNA synthetase complex interacting multifunctional protein 2): (Segmentation:14-19 somites, RNA in situ); (Segmentation:20-25 somites, RNA in situ); 2 more
- akap1b: (Segmentation:14-19 somites, RNA in situ); (Segmentation:20-25 somites, RNA in situ); 2 more
- alcama: (Segmentation:14-19 somites, RNA in situ)
- alcamb: (Pharyngula:Prim-5, RNA in situ) PMID:16750657
- aldh18a1: (Pharyngula:Prim-5, RNA in situ)
- aldh1a2: (Pharyngula:Prim-5, RNA in situ) PMID:15623803; (Pharyngula:Prim-5, RNA in situ) PMID:19864492; 1 more
- aldh1a3: (Segmentation:14-19 somites, RNA in situ) PMID:20927131; (Segmentation:14-19 somites, RNA in situ) PMID:18178530; 4 more
- aldh2.2: (Segmentation:14-19 somites, RNA in situ)
- aldh6a1: (Segmentation:20-25 somites, RNA in situ); (Segmentation:14-19 somites, RNA in situ); 2 more
- aldh7a1: (Segmentation:26+ somites, RNA in situ); (Segmentation:14-19 somites, RNA in situ); 2 more
- aldoaa: (Pharyngula:Prim-5, RNA in situ); (Segmentation:20-25 somites, RNA in situ)
- aldob: (Segmentation:14-19 somites, RNA in situ)
- alpl: (Segmentation:26+ somites, RNA in situ) PMID:32770041; (Segmentation:10-13 somites, RNA in situ) PMID:32770041
- amdhd2: (Segmentation:14-19 somites, RNA in situ)
- amt: (Pharyngula:Prim-5, RNA in situ); (Segmentation:26+ somites, RNA in situ); 1 more
- anxa11a: (Pharyngula:Prim-5, RNA in situ); (Segmentation:20-25 somites, RNA in situ); 2 more
- anxa11b: (Segmentation:26+ somites, RNA in situ); (Pharyngula:Prim-5, RNA in situ); 1 more
- aplnra: (Pharyngula:Prim-5, RNA in situ) PMID:17085078; (Segmentation:10-13 somites, RNA in situ) PMID:17085078
- arhgap32b: (Segmentation:26+ somites, RNA in situ); (Segmentation:14-19 somites, RNA in situ); 2 more
- arhgef1: (Segmentation:26+ somites, RNA in situ); (Pharyngula:Prim-5, RNA in situ); 1 more
- arhgef2a (Rho/Rac guanine nucleotide exchange factor 2a): (Segmentation:14-19 somites, RNA in situ)
- arl4cb: (Segmentation:14-19 somites, RNA in situ)
- arnt2: (Pharyngula:Prim-5, RNA in situ) PMID:12151636
- aspnat: (Pharyngula:Prim-5, RNA in situ); (Segmentation:26+ somites, RNA in situ); 2 more
- asxl1: (Segmentation:14-19 somites, RNA in situ) PMID:33483612
- atic: (Segmentation:14-19 somites, RNA in situ)
- atm: (Segmentation:26+ somites, RNA in situ) PMID:15743681
- atoh7: (Pharyngula:Prim-5, RNA in situ) PMID:18327763
- atoh8: (Segmentation:14-19 somites, RNA in situ) PMID:34120256
- atp1a1a.1: (Segmentation:14-19 somites, RNA in situ); (Segmentation:14-19 somites, RNA in situ) PMID:16628609; 3 more
- atp1a1a.2: (Segmentation:14-19 somites, RNA in situ)
- atp1a1a.4: (Segmentation:14-19 somites, RNA in situ)
- atp1a1a.5: (Segmentation:14-19 somites, RNA in situ)
- atp1b3a: (Segmentation:14-19 somites, RNA in situ) PMID:8951667; (Segmentation:5-9 somites, RNA in situ) PMID:8951667; 1 more
- atp5f1d: (Segmentation:26+ somites, RNA in situ); (Segmentation:20-25 somites, RNA in situ); 1 more
- atp5mc1: (Pharyngula:Prim-5, RNA in situ); (Segmentation:20-25 somites, RNA in situ); 1 more
- atp5mc3b: (Segmentation:20-25 somites, RNA in situ); (Pharyngula:Prim-5, RNA in situ); 1 more
- atp5pd: (Pharyngula:Prim-5, RNA in situ); (Segmentation:20-25 somites, RNA in situ); 1 more
- atp6v0ca: (Pharyngula:High-pec, RNA in situ) PMID:18356958; (Hatching:Long-pec, RNA in situ) PMID:18356958; 8 more
- atpaf1 (ATP synthase mitochondrial F1 complex assembly factor 1): (Pharyngula:Prim-5, RNA in situ)
- atxn7: (Pharyngula:Prim-5, RNA in situ) PMID:30445451; (Segmentation:14-19 somites, RNA in situ) PMID:30445451
- aurka: (Segmentation:14-19 somites, RNA in situ) PMID:23351126
- azin1a: (Segmentation:14-19 somites, RNA in situ)
- badb: (Segmentation:14-19 somites, RNA in situ) PMID:34063300
- barx2: (Pharyngula:Prim-5, RNA in situ) PMID:18590717
- bhlhe22: (Pharyngula:Prim-5, RNA in situ)
- bhlhe40: (Segmentation:14-19 somites, RNA in situ) PMID:16678499
- bicra: (Segmentation:14-19 somites, RNA in situ)
- birc5b (baculoviral IAP repeat containing 5b): (Pharyngula:Prim-5, RNA in situ) PMID:19323830; (Segmentation:20-25 somites, RNA in situ) PMID:19323830
- bmper: (Pharyngula:Prim-5, RNA in situ) PMID:17618647
- bmpr1aa: (Segmentation:14-19 somites, RNA in situ) PMID:25058015
- bmpr1ba: (Segmentation:14-19 somites, RNA in situ) PMID:25058015
- bmpr1bb: (Segmentation:14-19 somites, RNA in situ) PMID:25058015
- bmpr2a: (Segmentation:14-19 somites, RNA in situ) PMID:25058015
- bmpr2b: (Segmentation:14-19 somites, RNA in situ) PMID:25058015
- bop1: (Pharyngula:Prim-5, RNA in situ)
- brd2a: (Pharyngula:Prim-5, RNA in situ) PMID:18402692
- brd2b: (Pharyngula:Prim-5, RNA in situ) PMID:18402692
- brf1a: (Segmentation:26+ somites, RNA in situ); (Segmentation:20-25 somites, RNA in situ); 2 more
- bsk146 (brain specific kinase 146): (Pharyngula:Prim-5, RNA in situ) PMID:16403448
- btg3: (Segmentation:20-25 somites, RNA in situ); (Pharyngula:Prim-5, RNA in situ); 1 more
- bysl: (Segmentation:26+ somites, RNA in situ); (Segmentation:20-25 somites, RNA in situ); 2 more
- bzw1a: (Pharyngula:Prim-25, RNA in situ) PMID:18356958; (Pharyngula:Prim-15, RNA in situ) PMID:18356958; 5 more
- c1qbp: (Segmentation:20-25 somites, RNA in situ); (Pharyngula:Prim-5, RNA in situ); 2 more
- c1ql4l: (Pharyngula:Prim-5, RNA in situ) PMID:18514183; (Pharyngula:Prim-5, immunohistochemistry) PMID:18514183; 2 more
- cactin: (Segmentation:10-13 somites, RNA in situ) PMID:20348034
- cad: (Segmentation:14-19 somites, RNA in situ) PMID:15937129; (Segmentation:14-19 somites, RNA in situ)
- cadm1a (cell adhesion molecule 1a): (Pharyngula:Prim-5, RNA in situ) PMID:18095341
- cadm1b: (Pharyngula:Prim-5, RNA in situ) PMID:18095341
- cadm2a: (Pharyngula:Prim-5, RNA in situ) PMID:18095341
- cadm2b: (Pharyngula:Prim-5, RNA in situ) PMID:18095341
- cadm3: (Pharyngula:Prim-5, RNA in situ) PMID:18095341
- cadm4 (cell adhesion molecule 4): (Pharyngula:Prim-5, RNA in situ) PMID:18095341
- calm2b: (Segmentation:26+ somites, RNA in situ); (Pharyngula:Prim-5, RNA in situ); 1 more
- cars1: (Segmentation:26+ somites, RNA in situ); (Segmentation:14-19 somites, RNA in situ); 2 more
- cbr1l: (Pharyngula:Prim-5, RNA in situ); (Segmentation:20-25 somites, RNA in situ); 1 more
- cbsb: (Segmentation:14-19 somites, RNA in situ)
- ccdc137 (coiled-coil domain containing 137): (Pharyngula:Prim-5, RNA in situ)
- ccdc3a: (Segmentation:14-19 somites, RNA in situ) PMID:26740941
- ccdc3b: (Segmentation:14-19 somites, RNA in situ) PMID:26740941
- ccdc86: (Pharyngula:Prim-5, RNA in situ); (Segmentation:20-25 somites, RNA in situ); 1 more
- ccna2: (Segmentation:14-19 somites, RNA in situ); (Pharyngula:Prim-5, RNA in situ); 2 more
- ccnb1: (Segmentation:14-19 somites, RNA in situ)
- ccnd1: (Pharyngula:Prim-5, RNA in situ); (Pharyngula:Prim-5, RNA in situ) PMID:17919464; 3 more
- ccng1 (cyclin G1): (Segmentation:20-25 somites, RNA in situ); (Segmentation:26+ somites, RNA in situ); 1 more
- ccnh: (Pharyngula:Prim-5, RNA in situ) PMID:17287831
- cct4: (Segmentation:26+ somites, RNA in situ); (Pharyngula:Prim-5, RNA in situ); 1 more
- cd164: (Segmentation:10-13 somites, RNA in situ) PMID:22976307; (Segmentation:20-25 somites, RNA in situ) PMID:22976307
- cdc16: (Pharyngula:Prim-5, RNA in situ) PMID:17141209
- cdca7a: (Segmentation:20-25 somites, RNA in situ); (Pharyngula:Prim-5, RNA in situ); 1 more
- cdh2: (Pharyngula:Prim-5, immunohistochemistry) PMID:12020083; (Pharyngula:Prim-5, RNA in situ) PMID:16719917
- cdk5: (Pharyngula:Prim-5, RNA in situ) PMID:17178437
- cdon: (Pharyngula:Prim-5, RNA in situ); (Segmentation:14-19 somites, RNA in situ); 2 more
- cdt1: (Segmentation:26+ somites, RNA in situ) PMID:19307597
- cdv3: (Pharyngula:Prim-5, RNA in situ); (Segmentation:20-25 somites, RNA in situ); 2 more
- celf2: (Segmentation:20-25 somites, RNA in situ); (Segmentation:14-19 somites, RNA in situ); 2 more
- cep41: (Segmentation:20-25 somites, RNA in situ) PMID:22246503
- cers3a: (Segmentation:14-19 somites, RNA in situ) PMID:23203913
- cers5: (Segmentation:14-19 somites, RNA in situ) PMID:23203913
- cert1a: (Segmentation:20-25 somites, immunohistochemistry) PMID:18424781; (Segmentation:10-13 somites, immunohistochemistry) PMID:18424781; 1 more
- chaf1b (chromatin assembly factor 1, subunit B): (Pharyngula:Prim-5, RNA in situ) PMID:18156805
- chd7: (Segmentation:14-19 somites, RNA in situ) PMID:22363697; (Segmentation:10-13 somites, RNA in situ) PMID:22363697
- chek1: (Pharyngula:Prim-5, RNA in situ)
- chrna6: (Pharyngula:Prim-5, RNA in situ) PMID:19301390
- chtf18: (Segmentation:26+ somites, RNA in situ); (Pharyngula:Prim-5, RNA in situ); 1 more
- chuk: (Pharyngula:High-pec, RNA in situ) PMID:16051172; (Pharyngula:Prim-5, RNA in situ) PMID:16051172; 4 more
- cited2: (Segmentation:14-19 somites, RNA in situ)
- cldn5a: (Segmentation:14-19 somites, RNA in situ)
- clic4: (Segmentation:20-25 somites, RNA in situ); (Segmentation:26+ somites, RNA in situ); 2 more
- clic5b: (Pharyngula:Prim-5, RNA in situ); (Segmentation:26+ somites, RNA in situ); 1 more
- clptm1: (Segmentation:14-19 somites, RNA in situ)
- cluha: (Pharyngula:Prim-5, RNA in situ); (Segmentation:20-25 somites, RNA in situ); 2 more
- cmss1: (Segmentation:20-25 somites, RNA in situ); (Pharyngula:Prim-5, RNA in situ); 2 more
- cnbpa: (Segmentation:20-25 somites, RNA in situ); (Segmentation:10-13 somites, RNA in situ) PMID:23667590; 2 more
- cnp: (Segmentation:20-25 somites, RNA in situ); (Pharyngula:Prim-5, RNA in situ); 1 more
- cntfr: (Segmentation:14-19 somites, RNA in situ)
- col11a2: (Pharyngula:Prim-5, RNA in situ) PMID:20647059
- col12a1a: (Pharyngula:Prim-5, immunohistochemistry) PMID:18983916
- col9a1b: (Segmentation:26+ somites, RNA in situ); (Pharyngula:Prim-5, RNA in situ); 1 more
- cox4i1: (Pharyngula:Prim-5, RNA in situ); (Segmentation:26+ somites, RNA in situ); 1 more
- cox5aa (cytochrome c oxidase subunit 5Aa): (Segmentation:14-19 somites, RNA in situ)
- cox6a1: (Pharyngula:Prim-5, RNA in situ); (Segmentation:20-25 somites, RNA in situ); 1 more
- crabp2a: (Segmentation:14-19 somites, RNA in situ); (Pharyngula:Prim-5, RNA in situ); 2 more
- creld2 (CRELD disulfide isomerase 2): (Pharyngula:Prim-5, RNA in situ); (Segmentation:20-25 somites, RNA in situ); 1 more
- crestin: (Segmentation:26+ somites, RNA in situ) PMID:34120256
- crx: (Pharyngula:Prim-5, RNA in situ); (Segmentation:20-25 somites, RNA in situ); 1 more
- cryba1l1: (Segmentation:20-25 somites, RNA in situ) PMID:30532148
- ctcf: (Pharyngula:Prim-5, RNA in situ) PMID:16647825
- ctnnb1: (Pharyngula:Prim-5, RNA in situ); (Segmentation:14-19 somites, RNA in situ) PMID:8562427
- ctps1a: (Pharyngula:Prim-5, RNA in situ); (Segmentation:26+ somites, RNA in situ); 2 more
- cux1b: (Pharyngula:Prim-5, RNA in situ); (Segmentation:26+ somites, RNA in situ); 1 more
- cxcr4b (C-X-C motif chemokine receptor 4b): (Pharyngula:Prim-5, RNA in situ); (Segmentation:26+ somites, RNA in situ); 1 more
- cyb5a: (Pharyngula:Prim-5, RNA in situ); (Segmentation:26+ somites, RNA in situ); 1 more
- cyc1: (Segmentation:26+ somites, RNA in situ); (Segmentation:20-25 somites, RNA in situ); 2 more
- cyp1b1: (Pharyngula:Prim-5, RNA in situ) PMID:18308702
- cyp26b1: (Pharyngula:Prim-5, RNA in situ) PMID:15661642
- cyp27c1: (Segmentation:14-19 somites, RNA in situ)
- cyria: (Segmentation:5-9 somites, RNA in situ) PMID:27827822; (Segmentation:20-25 somites, RNA in situ) PMID:27827822
- dab1a: (Pharyngula:Prim-5, RNA in situ) PMID:22364494
- dab1b: (Segmentation:10-13 somites, RNA in situ) PMID:22364494; (Pharyngula:Prim-5, RNA in situ) PMID:22364494
- dachd: (Segmentation:26+ somites, RNA in situ); (Pharyngula:Prim-5, RNA in situ); 2 more
- dact1: (Segmentation:26+ somites, RNA in situ); (Segmentation:14-19 somites, RNA in situ); 2 more
- dact3a: (Segmentation:14-19 somites, RNA in situ) PMID:25266145
- dag1: (Segmentation:14-19 somites, RNA in situ) PMID:18632251
- dap3: (Segmentation:14-19 somites, RNA in situ); (Segmentation:26+ somites, RNA in situ); 2 more
- dclk2a (doublecortin like kinase 2a): (Segmentation:14-19 somites, RNA in situ)
- dct: (Segmentation:14-19 somites, RNA in situ) PMID:10985850
- dctpp1: (Pharyngula:Prim-5, RNA in situ); (Segmentation:26+ somites, RNA in situ); 2 more
- ddx18 (DEAD-box helicase 18): (Segmentation:14-19 somites, RNA in situ); (Segmentation:26+ somites, RNA in situ); 4 more
- ddx21: (Segmentation:20-25 somites, RNA in situ); (Segmentation:26+ somites, RNA in situ); 2 more
- ddx27: (Segmentation:26+ somites, RNA in situ); (Segmentation:20-25 somites, RNA in situ); 2 more
- ddx39ab: (Pharyngula:Prim-5, RNA in situ) PMID:29636379
- dhfr: (Pharyngula:Prim-5, RNA in situ) PMID:28350247; (Segmentation:14-19 somites, RNA in situ) PMID:28350247; 1 more
- dhrs9 (dehydrogenase/reductase 9): (Pharyngula:Prim-5, RNA in situ) PMID:15967793
- dhtkd1: (Segmentation:20-25 somites, RNA in situ); (Pharyngula:Prim-5, RNA in situ); 1 more
- disc1: (Segmentation:14-19 somites, RNA in situ) PMID:21859895
- dlat: (Segmentation:14-19 somites, RNA in situ) PMID:19007914
- dlc: (Segmentation:20-25 somites, RNA in situ); (Pharyngula:Prim-5, RNA in situ); 1 more
- dldh: (Segmentation:14-19 somites, RNA in situ); (Segmentation:26+ somites, RNA in situ); 2 more
- dlg3: (Segmentation:26+ somites, RNA in situ); (Segmentation:20-25 somites, RNA in situ); 1 more
- dlst: (Segmentation:26+ somites, RNA in situ); (Segmentation:14-19 somites, RNA in situ); 2 more
- dmbx1a: (Pharyngula:Prim-5, RNA in situ) PMID:16888233
- dnaaf5: (Segmentation:14-19 somites, RNA in situ) PMID:42029186
- dnajc2: (Segmentation:26+ somites, RNA in situ); (Pharyngula:Prim-5, RNA in situ); 1 more
- dnajc9: (Pharyngula:Prim-5, RNA in situ); (Segmentation:20-25 somites, RNA in situ); 1 more
- dner: (Segmentation:14-19 somites, RNA in situ) PMID:23328254
- dnmt1: (Pharyngula:Prim-5, RNA in situ); (Segmentation:26+ somites, RNA in situ); 2 more
- dnmt3ba: (Segmentation:20-25 somites, RNA in situ); (Pharyngula:Prim-5, RNA in situ); 2 more
- dnmt3bb.1: (Segmentation:14-19 somites, RNA in situ); (Segmentation:20-25 somites, RNA in situ); 2 more
- dnttip2: (Segmentation:20-25 somites, RNA in situ); (Segmentation:14-19 somites, RNA in situ); 2 more
- dph2: (Pharyngula:Prim-5, RNA in situ); (Segmentation:14-19 somites, RNA in situ)
- dre-mir-20a: (Segmentation:20-25 somites, RNA in situ) PMID:25833418; (Segmentation:5-9 somites, RNA in situ) PMID:25833418
- dre-mir-462: (Segmentation:20-25 somites, RNA in situ) PMID:26265472; (Pharyngula:Prim-5, RNA in situ) PMID:26265472; 1 more
- dre-mir-731: (Segmentation:14-19 somites, RNA in situ) PMID:26265472; (Pharyngula:Prim-5, RNA in situ) PMID:26265472; 1 more
- dscc1: (Segmentation:26+ somites, RNA in situ); (Pharyngula:Prim-5, RNA in situ); 2 more
- dse: (Segmentation:14-19 somites, RNA in situ) PMID:25793894
- dtl: (Segmentation:14-19 somites, RNA in situ); (Segmentation:26+ somites, RNA in situ); 2 more
- dusp1: (Pharyngula:Prim-5, RNA in situ)
- dync2li1: (Segmentation:14-19 somites, RNA in situ); (Pharyngula:Prim-5, RNA in situ); 2 more
- eef2b: (Segmentation:20-25 somites, RNA in situ) PMID:16525935
- efna3b (ephrin A3b): (Pharyngula:Prim-5, RNA in situ); (Segmentation:26+ somites, RNA in situ); 1 more
- efna5a: (Pharyngula:Prim-5, RNA in situ) PMID:19864492; (Segmentation:14-19 somites, RNA in situ)
- efnb2a (ephrin B2a): (Segmentation:10-13 somites, RNA in situ); (Pharyngula:Prim-5, RNA in situ); 1 more
- efnb3b: (Pharyngula:Prim-5, RNA in situ)
- eftud2: (Pharyngula:Prim-5, RT-PCR) PMID:26118977; (Segmentation:14-19 somites, RNA in situ) PMID:26118977
- eif2s1b: (Segmentation:20-25 somites, RNA in situ); (Segmentation:26+ somites, RNA in situ); 1 more
- eif3ja: (Segmentation:26+ somites, RNA in situ); (Segmentation:20-25 somites, RNA in situ); 2 more
- eif3jb: (Segmentation:20-25 somites, RNA in situ); (Segmentation:14-19 somites, RNA in situ); 2 more
- eif4a1a: (Segmentation:14-19 somites, RNA in situ)
- eif4a1b: (Pharyngula:Prim-5, RNA in situ)
- eif4a2: (Segmentation:26+ somites, RNA in situ); (Pharyngula:Prim-5, RNA in situ); 2 more
- eif4ebp3l: (Segmentation:20-25 somites, RNA in situ); (Segmentation:14-19 somites, RNA in situ); 2 more
- eif4g1b: (Segmentation:20-25 somites, RNA in situ); (Pharyngula:Prim-5, RNA in situ)
- eif6: (Pharyngula:Prim-5, RNA in situ); (Segmentation:14-19 somites, RNA in situ); 2 more
- elmo1: (Pharyngula:Prim-5, RNA in situ)
- elmo3: (Segmentation:14-19 somites, RNA in situ)
- emc3: (Pharyngula:Prim-5, RNA in situ) PMID:15716502
- eno1a: (Segmentation:14-19 somites, RNA in situ)
- enosf1: (Segmentation:14-19 somites, RNA in situ) PMID:21943404
- epha4b: (Segmentation:14-19 somites, RNA in situ) PMID:7946344; (Pharyngula:Prim-5, RNA in situ) PMID:7946344; 2 more
- ephb3a: (Pharyngula:Prim-5, RNA in situ); (Segmentation:26+ somites, RNA in situ); 2 more
- ephb4a: (Segmentation:26+ somites, RNA in situ); (Segmentation:20-25 somites, RNA in situ); 1 more
- esf1: (Pharyngula:Prim-5, RNA in situ) PMID:30073783; (Segmentation:26+ somites, RNA in situ) PMID:30073783
- etfa: (Segmentation:20-25 somites, RNA in situ); (Pharyngula:Prim-5, RNA in situ); 1 more
- etv5b: (Segmentation:14-19 somites, RNA in situ)
- exosc2: (Pharyngula:Prim-5, RNA in situ) PMID:17024299
- exosc4 (exosome component 4): (Segmentation:14-19 somites, RNA in situ)
- exosc6: (Pharyngula:Prim-5, RNA in situ); (Segmentation:14-19 somites, RNA in situ)
- exosc8 (exosome component 8): (Segmentation:14-19 somites, RNA in situ)
- ext1b: (Segmentation:14-19 somites, RNA in situ) PMID:15614771
- eya3: (Segmentation:20-25 somites, RNA in situ) PMID:19102749; (Pharyngula:Prim-5, RNA in situ) PMID:19102749
- f11r.1 (F11 receptor, tandem duplicate 1): (Segmentation:20-25 somites, RNA in situ) PMID:22815827
- f11r.2: (Segmentation:20-25 somites, RNA in situ) PMID:22815827
- fabp3: (Segmentation:14-19 somites, RNA in situ)
- fabp4a: (Segmentation:14-19 somites, RNA in situ) PMID:27834346; (Segmentation:10-13 somites, RNA in situ) PMID:27834346; 2 more
- fabp7a: (Pharyngula:Prim-5, RNA in situ) PMID:17634100; (Segmentation:14-19 somites, RNA in situ); 1 more
- fadd: (Pharyngula:Prim-5, RNA in situ) PMID:17656375
- fanca (FA complementation group A): (Segmentation:14-19 somites, RNA in situ) PMID:19101574
- fancd2: (Segmentation:14-19 somites, RNA in situ) PMID:19101574
- farsb: (Segmentation:14-19 somites, RNA in situ)
- fbl: (Segmentation:14-19 somites, RNA in situ) PMID:29477341; (Segmentation:14-19 somites, RNA in situ); 6 more
- fbn3: (Segmentation:20-25 somites, RNA in situ) PMID:18816837
- fbrs: (Segmentation:14-19 somites, RNA in situ) PMID:28626003
- fbxo9: (Segmentation:20-25 somites, RNA in situ); (Segmentation:26+ somites, RNA in situ); 1 more
- fcho2 (FCH and mu domain containing endocytic adaptor 2): (Segmentation:14-19 somites, RNA in situ)
- fgf8a: (Segmentation:14-19 somites, RNA in situ); (Segmentation:26+ somites, RNA in situ); 2 more
- fgfrl1a: (Segmentation:14-19 somites, RNA in situ)
- fh: (Pharyngula:Prim-5, RNA in situ); (Segmentation:20-25 somites, RNA in situ); 1 more
- fhl1a: (Segmentation:20-25 somites, RNA in situ); (Segmentation:26+ somites, RNA in situ); 1 more
- fkbp3: (Segmentation:20-25 somites, RNA in situ); (Segmentation:26+ somites, RNA in situ); 1 more
- fkrp: (Segmentation:14-19 somites, RNA in situ) PMID:18632251
- fktn: (Segmentation:14-19 somites, RNA in situ) PMID:18632251
- fosab: (Segmentation:5-9 somites, RNA in situ) PMID:36077499
- fosl2: (Segmentation:5-9 somites, RNA in situ) PMID:36077499
- foxd1: (Segmentation:14-19 somites, RNA in situ)
- foxg1a: (Segmentation:10-13 somites, RNA in situ) PMID:9799423; (Segmentation:14-19 somites, RNA in situ) PMID:9799423; 1 more
- foxg1b (forkhead box G1b): (Pharyngula:Prim-5, RNA in situ) PMID:19379839
- foxg1c: (Segmentation:14-19 somites, RNA in situ) PMID:19379839; (Segmentation:10-13 somites, RNA in situ) PMID:19379839
- fsta: (Segmentation:14-19 somites, RNA in situ); (Segmentation:20-25 somites, RNA in situ) PMID:20809932
- ftsj3: (Pharyngula:Prim-5, RNA in situ); (Segmentation:20-25 somites, RNA in situ); 2 more
- furina: (Segmentation:14-19 somites, RNA in situ) PMID:38032088
- gak: (Segmentation:14-19 somites, RNA in situ) PMID:20082716
- gart: (Pharyngula:Prim-5, RNA in situ); (Segmentation:20-25 somites, RNA in situ); 2 more
- gcdha: (Segmentation:26+ somites, RNA in situ); (Pharyngula:Prim-5, RNA in situ); 1 more
- gclc: (Pharyngula:Prim-5, RNA in situ); (Segmentation:26+ somites, RNA in situ); 1 more
- gclm: (Segmentation:20-25 somites, RNA in situ); (Pharyngula:Prim-5, RNA in situ); 1 more
- gdf6a: (Segmentation:14-19 somites, RNA in situ); (Segmentation:26+ somites, RNA in situ) PMID:7734395
- gemin5: (Segmentation:20-25 somites, RNA in situ); (Segmentation:14-19 somites, RNA in situ); 2 more
- gja1b: (Segmentation:14-19 somites, RNA in situ); (Pharyngula:Prim-5, RNA in situ) PMID:15649473
- gjc4b: (Segmentation:20-25 somites, RNA in situ); (Pharyngula:Prim-5, RNA in situ); 2 more
- glcea: (Segmentation:14-19 somites, RNA in situ)
- glceb: (Segmentation:14-19 somites, RNA in situ) PMID:17195182
- glo1 (glyoxalase 1): (Pharyngula:Prim-5, RNA in situ); (Segmentation:20-25 somites, RNA in situ); 2 more
- glrx5: (Pharyngula:Prim-5, RNA in situ)
- glud1a: (Pharyngula:Prim-5, RNA in situ)
- glud1b: (Pharyngula:Prim-5, RNA in situ)
- gmnn: (Segmentation:14-19 somites, RNA in situ); (Pharyngula:Prim-5, RNA in situ) PMID:19307597
- gmps: (Pharyngula:Prim-5, RNA in situ); (Segmentation:14-19 somites, RNA in situ); 2 more
- gnav1: (Segmentation:5-9 somites, RNA in situ) PMID:38727814
- gnb1a: (Pharyngula:Prim-5, RNA in situ)
- gnl2: (Segmentation:20-25 somites, RNA in situ); (Segmentation:14-19 somites, RNA in situ); 2 more
- gnl3: (Pharyngula:Prim-5, RNA in situ)
- got2b: (Segmentation:26+ somites, RNA in situ); (Pharyngula:Prim-5, RNA in situ); 2 more
- gpm6aa (glycoprotein M6Aa): (Segmentation:14-19 somites, RNA in situ) PMID:16289898; (Pharyngula:Prim-5, RNA in situ) PMID:16289898

Structure: immature eye
Multi-tissue structure that consists of the structures that develop into the retina and lens.
Identifier: ZFA:0001678
Parent terms: is a multi-tissue structure
Child terms with annotated genes: optic vesicle (508); lens placode (47); optic cup (393); solid lens vesicle (446)
